Set: PMC7426400-Data Sheet 1.docx-25-ATF2 ATF2
Species: Homo sapiens
Database: Enrichr library Rummagene transcription factors
Study: PMC7426400
Set type: gene sets mined from supplementary tables of open-access papers
Resource: https://rummagene.com/

Genes (10):
CREBBP, ELK1, FOXA2, HDAC2, MAZ, NFYA, RELA, SPI1, SUZ12, USF1
